GO term: olfactory receptor binding
Species: Bos taurus
Database: Gene Ontology annotations
Description: Binding to an olfactory receptor.
Identifier: GO:0031849
Parent terms: is a G protein-coupled receptor binding
Aspect: molecular function
Evidence codes: IBA biological aspect of ancestor; IEA electronic annotation

Genes annotated directly (3):
- RTP2 (receptor transporter protein 2): enables, IBA; IEA
- RTP3 (receptor transporter protein 3): enables, IBA
- RTP1 (receptor transporter protein 1): enables, IBA; IEA
